# stress induced lethality variant

Organism: Caenorhabditis elegans
Source: WormBase phenotype annotations

Animals exhibit variations in survival when exposed to stress stimuli that induce lethality in control animals.

Genes whose perturbation gives this phenotype (5):
- tdc-1 (Tyrosine decarboxylase): (allele) WBPaper00057246
- daf-16 (Forkhead box protein O): (RNAi) WBPaper00037761
- dhs-12 (NAD(P)-binding protein): (RNAi) WBPaper00005888
- tyra-3 (G-protein coupled receptors family 1 profile domain-containing protein): (allele) WBPaper00057246
- gst-4 (Glutathione S-transferase 4): (RNAi) WBPaper00005888

Further genes annotated to more specific terms (68):
- pas-6 (Proteasome subunit alpha type-1)
- F59C12.3 (Angiomotin_C domain-containing protein)
- bli-5 (Kunitz-type protein bli-5)
- ulp-2 (Ubiquitin-like protease 2;Ubiquitin-like protease family profile domain-containing protein)
- pak-2 (Serine/threonine-protein kinase pak-2)
- jud-2
- F52C6.3 (Ubiquitin-like domain-containing protein)
- vha-3 (V-type proton ATPase 16 kDa proteolipid subunit 2/3)
- R12E2.17 (ncRNA)
- gei-4 (BZIP domain-containing protein)
- pbs-7 (Proteasome subunit beta)
- vha-15 (putative V-type proton ATPase subunit H 2)
- gsk-3 (Glycogen synthase kinase-3)
- ctsa-1.2 (Serine carboxypeptidase ctsa-1.2)
- F59C12.t2 (tRNA-Asp)
- daf-22 (Non-specific lipid-transfer protein-like 2)
- hgrs-1 (Hepatocyte growth factor-regulated tyrosine kinase substrate)
- vha-4 (V-type proton ATPase 21 kDa proteolipid subunit c'')
- his-30 (Histone H2A)
- rpn-7 (26S proteasome non-ATPase regulatory subunit 6)
- fbn-1 (EGF-like domain-containing protein)
- unc-32 (V-type proton ATPase 116 kDa subunit a 1)
- sir-2.4 (NAD-dependent protein deacetylase sir-2.4)
- rpn-3 (26S proteasome non-ATPase regulatory subunit 3)
- cat-4 (GTP cyclohydrolase 1)
- C25G6.3 (AMP-dependent synthetase/ligase domain-containing protein)
- ept-1 (EthanolaminePhosphoTransferase 1 homolog)
- yap-1 (Yes-associated protein homolog 1)
- pbs-3 (Proteasome subunit beta type-3)
- his-33 (Histone H2A)
- his-57 (Histone H2A)
- pas-7 (Proteasome subunit alpha type-3)
- vps-4 (vesicle-fusing ATPase)
- pig-1 (Maternal embryonic leucine zipper kinase)
- tdp-1 (Tar DNA-binding protein homolog 1)
- pals-17 (Protein containing ALS2cr12 (ALS2CR12) signature)
- str-176 (MFS domain-containing protein;Major facilitator superfamily (MFS) profile domain-containing protein)
- cua-1 (P-type Cu(+) transporter)
- jud-1
- bus-24 (Post-GPI attachment to proteins factor 2-like)
- srbc-23 (Serpentine Receptor, class BC (Class B-like))
- acox-1.1 (Acyl-coenzyme A oxidase acox-1.1)
- mdt-6 (Mediator of RNA polymerase II transcription subunit 6)
- srbc-21 (Serpentine Receptor, class BC (Class B-like))
- col-88 (Nematode cuticle collagen N-terminal domain-containing protein)
- T14B4.19 (Tantalus domain-containing protein)
- cnx-1 (Calnexin)
- dcr-1 (Death-promoting deoxyribonuclease)
- snrp-200 (U5 small nuclear ribonucleoprotein 200 kDa helicase)
- vha-13 (V-type proton ATPase catalytic subunit A)
- his-61 (Histone H2A)
- edg-1 (Protein edg-1)
- his-65 (Histone H2A)
- snx-3 (Sorting nexin-3)
- gfi-2 (ANK_REP_REGION domain-containing protein)
- spe-5 (V-type proton ATPase subunit B 2)
- nhr-67 (Nuclear hormone receptor family member nhr-67)
- Y61A9LA.1 (Major facilitator superfamily (MFS) profile domain-containing protein)
- sin-3 (Paired amphipathic helix protein sin-3)
- glf-1 (Amine oxidase domain-containing protein)
- vha-8 (V-type proton ATPase subunit E)
- rpn-8 (26S proteasome non-ATPase regulatory subunit 7)
- cdc-48.2 (Transitional endoplasmic reticulum ATPase homolog 2)
- irld-55 (Receptor L-domain domain-containing protein)
- Y57E12AL.6 (uncharacterized protein)
- his-47 (Histone H2A)
- acs-1 (Medium-chain acyl-CoA ligase ACSF2, mitochondrial)
- jud-3

Identifier: WBPhenotype:0000139
Parent terms: is a organism stress response variant
Child terms with annotated genes: stress induced lethality increased (68)
